Organism: Danio rerio
Source: FishEnrichr library GO Biological Process GeneRIF Predicted zscore
Set type: genes predicted for the term from their co-expression with genes already linked to it

Genes (77):
- flna (filamin A, alpha (actin binding protein 280))
- wee1 (WEE1 G2 checkpoint kinase)
- amotl2a (angiomotin like 2a)
- plxnb2a.1 (plexin b2a, tandem duplicate 1)
- gspt1l (G1 to S phase transition 1, like)
- tp53bp2a (tumor protein p53 binding protein, 2a)
- wls (Wnt ligand secretion mediator)
- fbl (fibrillarin rRNA 2'-O-methyltransferase)
- krt8 (keratin 8)
- akt2 (AKT serine/threonine kinase 2)
- ryk (receptor like tyrosine kinase)
- prpf8 (pre-mRNA processing factor 8)
- heatr1 (HEAT repeat containing 1)
- dysf (dysferlin, limb girdle muscular dystrophy 2B (autosomal recessive))
- cdc25b (cell division cycle 25B)
- akap12b (A-kinase anchoring protein 12b)
- uhrf1 (ubiquitin-like with PHD and ring finger domains 1)
- igf2bp1 (insulin like growth factor 2 mRNA binding protein 1)
- pak4 (p21 protein (Cdc42/Rac)-activated kinase 4)
- sall4 (spalt-like transcription factor 4)
- lamb1a (laminin subunit beta 1a)
- dvl2 (dishevelled segment polarity protein 2)
- ajuba (ajuba LIM protein)
- nucleolin (nucleolin multifunctional protein)
- fgfr1a (fibroblast growth factor receptor 1a)
- csad (cysteine sulfinic acid decarboxylase)
- pip5k1aa (phosphatidylinositol-4-phosphate 5-kinase, type I, alpha, a)
- dusp6 (dual specificity phosphatase 6)
- ssrp1a (structure specific recognition protein 1a)
- inppl1a (inositol polyphosphate phosphatase like 1a)
- chd8 (chromodomain helicase DNA binding protein 8)
- rarab (retinoic acid receptor, alpha b)
- pard6gb (par-6 family cell polarity regulator gamma b)
- tnpo2a (transportin 2a)
- ttk (ttk protein kinase)
- ybx1 (Y box binding protein 1)
- rab11a (RAB11a, member RAS oncogene family)
- tal1 (T-cell acute lymphocytic leukemia 1)
- smo (smoothened, frizzled class receptor)
- racgap1 (Rac GTPase activating protein 1)
- nolc1 (nucleolar and coiled-body phosphoprotein 1)
- ncaph (non-SMC condensin I complex, subunit H)
- snai1a (snail family zinc finger 1a)
- tjp3 (tight junction protein 3)
- smarca4a (SWI/SNF related BAF chromatin remodeling complex subunit ATPase 4a)
- tpm3 (tropomyosin 3)
- ctnnb2 (catenin, beta 2)
- smarcc1a (SWI/SNF related BAF chromatin remodeling complex subunit C1a)
- itpr3 (inositol 1,4,5-trisphosphate receptor, type 3)
- cad (carbamoyl-phosphate synthetase 2, aspartate transcarbamylase, and dihydroorotase)
- anln (anillin, actin binding protein)
- smad5 (SMAD family member 5)
- yap1 (Yes1 associated transcriptional regulator)
- elavl1a (ELAV like RNA binding protein 1a)
- cers2b (ceramide synthase 2b)
- vclb (vinculin b)
- ppfia1 (PTPRF interacting protein alpha 1)
- ror2 (receptor tyrosine kinase-like orphan receptor 2)
- myh9a (myosin, heavy chain 9a, non-muscle)
- rad21a (RAD21 cohesin complex component a)
- esco2 (establishment of sister chromatid cohesion N-acetyltransferase 2)
- ctcf (CCCTC-binding factor (zinc finger protein))
- arf1 (ARF GTPase 1)
- adar (adenosine deaminase RNA specific)
- chd7 (chromodomain helicase DNA binding protein 7)
- pcna (proliferating cell nuclear antigen)
- rock2a (rho-associated, coiled-coil containing protein kinase 2a)
- cemip2 (cell migration inducing hyaluronidase 2)
- panx1a (pannexin 1a)
- hcfc1a (host cell factor C1a)
- gpc4 (glypican 4)
- ephb4b (eph receptor B4b)
- ctnna1 (catenin alpha 1)
- slc16a1b (solute carrier family 16 member 1b)
- cdt1 (chromatin licensing and DNA replication factor 1)
- ncapd2 (non-SMC condensin I complex, subunit D2)
- myh11a (myosin, heavy chain 11a, smooth muscle)

Gene list: dorsal convergence (GO:0060030)
